Organism: Homo sapiens
Source: Harmonizome dataset GeneRIF Biological Term Annotations
Set type: biological term
Association: gene-biological term associations from literature-supported statements describing functions of genes
Measurement: association by literature curation

Genes (10):
- KRT2 (keratin 2)
- AKR1B10 (aldo-keto reductase family 1 member B10)
- CYP4F22 (cytochrome P450 family 4 subfamily F member 22)
- KRT10 (keratin 10)
- ABHD5 (abhydrolase domain containing 5, lysophosphatidic acid acyltransferase)
- DSG3 (desmoglein 3)
- AKT1 (AKT serine/threonine kinase 1)
- KRT85 (keratin 85)
- TMEM45A (transmembrane protein 45A)
- ABCA12 (ATP binding cassette subfamily A member 12)

Set: keratinization
The process in which the cytoplasm of the outermost cells of the vertebrate epidermis is replaced by keratin. Keratinization occurs in the stratum corneum, feathers, hair, claws, nails, hooves, and horns. (Gene Ontology, GO_0031424)
